Set: PMC7914369-thnov11p3676s2.xls-BPTF-KOvsCtrl-AccID BPTF
Species: Homo sapiens
Database: Enrichr library Rummagene transcription factors
Study: PMC7914369
Set type: gene sets mined from supplementary tables of open-access papers
Resource: https://rummagene.com/

Genes (427):
LDLR, TCEAL5, ADAMTS14, ARHGAP40, RASAL1, SLFN12L, CCDC62, CFI, DNAJB13, PSG3, TMEM216, FSIP1, NODAL, SYNE4, PSG1, RFPL4AL1, SLITRK6, ADAMTSL2, TCHH, OPN1SW, ANKRD61, NSDHL, GPRC5C, PLCG2, GOLGA7B,
CDK1, TMEM191B, TSPAN10, PSCA, ALK, CCN1, HOXA4, STX19, PSG6, BEAN1, NUTM2A, MYO1A, CEACAM7, DDIT3, DHCR7, THBS1, CFAP97D1, TBX6, PDX1, FAM174B, WNT16, PITX2, CEACAM21, PAQR8, MYCN,
ZBTB16, KRCC1, SPACA9, SLC16A4, SH3TC2, CACNA2D2, PLEKHG6, STMN3, WFDC3, ZBTB49, RFPL1, GPR61, NTN5, SLFN12, TCF7L1, SH2D3C, TTC39A, SYT1, TREX2, NUTM2B, HDAC1, PLEKHA6, GLIPR1, LYPD1, SMPD3,
PSG4, MYH2, LRRC56, MMRN2, BACH2, FASN, PINX1, LAT, CXCL1, CTSS, GCA, GPR75, CCDC191, DKK1, INSIG1, FOXK1, KIAA0319, CLCNKA, GCHFR, ATG9B, TCEAL3, MAP7D2, YPEL1, AKR1B10, FNDC11,
HMGCS1, ZBTB7C, TEX36, H2BC13, SRC, SLC28A1, IFIT2, OXCT2, FUT1, CASKIN1, OAZ3, CCDC17, MAP3K6, RASSF2, ZDHHC14, PRRG2, SLAMF8, SLC4A3, TBC1D10C, NTN3, RGL1, GDPD3, SLC12A5, FGF21, PROCA1,
RFPL4A, AIFM3, PLPP7, PDHA1, COX6B2, FBXO25, HEY2, LRG1, JAKMIP3, GATM, TUB, CMYA5, CNTNAP2, SLC17A7, PSENEN, HYLS1, SYT7, LRRC73, NEXN, MICOS10, LGI2, ABI3BP, BAIAP3, CXCL2, ENKUR,
SLC26A5, CEACAM1, CCDC126, MT-ATP8, AVPR2, DUSP5, KLF15, NUDT7, KCNG2, AHR, SACK1F, ARHGAP22, ALOX15, ARHGAP4, SPDYE4, CCDC136, MTERF1, ALG1, MAGED1, RFPL2, RASL10B, PCYT2, H2AC4, C1QTNF12, NUTM2D,
DUSP18, ALG1L2, TRPV2, AVIL, NOXRED1, OVCA2, SNAI2, RPRML, TMEM191C, FAM171A2, ELOVL3, SPNS2, CREB3L1, CALHM3, ECM1, MMP14, RELL2, ATP6V0C, SNORC, AGR2, AK7, ST3GAL3, ADGRF1, LEAP2, TYRP1,
STAT5A, DNAJC22, ASTL, MAP6D1, SEPTIN1, DENND6B, PSG8, HEPHL1, AKR1B15, PIWIL2, SP5, LBHD1, INMT, GPD1, ZDHHC11B, TCIM, FAM156B, DIRAS1, RARB, GDF9, SLC34A3, CCNB3, KLF5, FLT4, ZNF341,
SPDYA, KCNG3, NEDD9, CDR2, JTB, NYAP2, ARHGEF33, PDZD4, ANKRD63, SLC18A2, MEGF8, PPM1N, SQLE, IL6, CEACAM6, TNFAIP3, RIMS3, HBA1, LIPE, ECEL1, CNTN4, SSC4D, CNKSR1, EREG, FAM156A,
GRIN2C, ZCWPW1, DPF1, PCDHGA10, GSTT2B, STXBP6, GALNT5, TMEM54, HBA2, CDNF, ISLR, PLAT, RCN3, PCDHA11, FBXW10, NIPSNAP3B, NHLH1, STPG3, RFPL3, COX16, TRIM50, HSD17B13, CFAP73, MYO1H, GSTT2,
PTPRQ, TNFSF13, P2RY2, HEATR4, CCDC54, COL2A1, CTSK, JCAD, RASGEF1A, TNNT1, CES4A, MLANA, FOXO1, TCAP, TSPAN1, PXT1, HAP1, RHD, SLC16A13, KALRN, SORCS2, CFAP184, ICA1L, RPS10, CMTM1,
CHRNB2, LSP1, CCDC87, PPP1R15A, ZDHHC11, SKOR1, MTHFS, CORIN, KBTBD8, CEACAM5, SPRY4, BMP2, MSMO1, ZNF23, NALCN, TMEM220, KCNK12, ENO2, DPYSL3, TBKBP1, TMEM26, PPP1R3G, CLCNKB, KCNJ18, PTAFR,
IL1R1, ERO1B, DLL4, RASSF4, CHRNE, ANO9, PAX8, LGI4, TAS2R4, H2AC8, MAB21L3, SLC51A, ANG, MTUS2, PRICKLE1, GPER1, FGFR4, POU2F3, HMGCR, STRADA, HOXB8, FBXW10B, MAP1A, SGK2, SLC28A3,
PLA2G3, WNT8B, NUTM2E, TP53INP1, DCHS1, HOXA1, FGFBP1, CDC26, S100A3, INSYN2A, RHCE, CFAP119, DOK7, KCNH3, CHGB, CYP46A1, EXOC3L1, LGR5, PHRF1, UQCC5, SARDH, GPRC5D, E2F5, CYP27A1, ANGPTL3,
GPLD1, SLC2A1, NR4A3, WNT11, BRSK1, ASPDH, KDM6B, SLX1A, SLX1B, PSG7, TMEM25, WSCD1, LRRC19, SLC38A3, MTHFR, INO80B, AANAT, TSSK3, FAM117A, ANXA9, NUTM2G, SERPING1, MYADML2, NUTM2F, NHSL2,
SYT8, TRIML2, CD27, TACR2, PRAG1, HOXC13, MYLK4, ACSS2, SPA17, AGXT, NIPSNAP3A, PTH1R, EGR2, SCOC, KCNJ12, PARP11, CLDN6, TRAPPC12, AEBP1, MMP7, WDR88, PSG9, TXNDC5, RNF208, HNF4A,
MYO7B, CXCL3
